Organism: Homo sapiens
Source: Harmonizome dataset CTD Gene-Disease Associations
Set type: disease
Association: gene-disease associations by manual literature curation
Measurement: association by literature curation

Genes (16):
- ADRA2B (adrenoceptor alpha 2B)
- CYB5R3 (cytochrome b5 reductase 3)
- TGFB2 (transforming growth factor beta 2)
- HBB (hemoglobin subunit beta)
- CASP3 (caspase 3)
- CAT (catalase)
- BAX (BCL2 associated X, apoptosis regulator)
- FOS (Fos proto-oncogene, AP-1 transcription factor subunit)
- JUN (Jun proto-oncogene, AP-1 transcription factor subunit)
- MAP2K1 (mitogen-activated protein kinase kinase 1)
- TNF (tumor necrosis factor)
- IL6 (interleukin 6)
- PRL (prolactin)
- RELA (RELA proto-oncogene, NF-kB subunit)
- PROS1 (protein S)
- PROC (protein C, inactivator of coagulation factors Va and VIIIa)

Set: Cyanosis
A bluish or purplish discoloration of the skin and mucous membranes due to an increase in the amount of deoxygenated hemoglobin in the blood or a structural defect in the hemoglobin molecule. (Human Phenotype Ontology, HP_0000961)
Link: http://ctdbase.org/detail.go?type=disease&acc=MESH:D003490
